GO term: positive regulation of pro-B cell differentiation
Species: Gallus gallus
Database: Gene Ontology annotations
Description: Any process that activates or increases the frequency, rate or extent of pro-B cell differentiation.
Identifier: GO:2000975
Synonyms: positive regulation of pro-B lymphocyte differentiation
Parent terms: is a positive regulation of lymphoid progenitor cell differentiation; is a regulation of pro-B cell differentiation
Regulates: positively regulates pro-B cell differentiation
Aspect: biological process
Evidence codes: IEA electronic annotation

Genes annotated directly (1):
- NUDT21 (nudix hydrolase 21): involved in, IEA
